Organism: Homo sapiens
Source: miEAA, GO Annotations indirect mature

microRNAs (20):
- hsa-miR-1193
- hsa-miR-147a
- hsa-miR-335-5p
- hsa-miR-338-3p
- hsa-miR-3650
- hsa-miR-370-5p
- hsa-miR-382-3p
- hsa-miR-3911
- hsa-miR-3974
- hsa-miR-4434
- hsa-miR-4516
- hsa-miR-4531
- hsa-miR-493-3p
- hsa-miR-5703
- hsa-miR-574-5p
- hsa-miR-615-3p
- hsa-miR-644a
- hsa-miR-6770-5p
- hsa-miR-6867-5p
- hsa-miR-7847-3p

microRNA set: primary dendrite (GO:0150001)
